Organism: Homo sapiens
Source: ChEA3 tissue library, brain
Content: genes co-expressed with the factor in samples of this tissue

Co-expressed genes (300):
TMEM253, FAM25EP, DLX1, RP11-12N13.1, SP8, RP11-609L23.2, DLX2, DLX5, SCGN, CYP2D6, CTA-268H5.9, OR7E25P, NES, RGMA, AC108059.1, IRX3, POU3F3, LENEP, KLHDC8A, HMGN2P18, SOX2, OR7E46P, NOTCH1, POU3F2, MARCKSL1,
CABCOCO1, ELFN1, AC004069.1, RP11-214K3.5, OR8U1, SEMA5B, CACNG4, KRT28, RP11-34H11.3, HES5, LARP7P4, LRIG1, CDH4, GGTLC1, DBN1, GGTLC4P, OR7E104P, PRADC1P1, ROBO1, OLA1P1, RP11-452J6.2, RP11-255I10.1, RP5-1174J21.1, RP11-874G11.1, DCHS1,
H1-2, GS1-124K5.8, HLA-DRB7, SALL1, IGHV3-73, YBX1, IRX5, WNT7A, IGFALS, RAD9B, MYO10, RP11-10F11.2, SOX3, DCLK2, DCAF13P1, DLX6, CT45A11P, TCF3, SMARCA4, HNRNPUL1, MEX3A, AMOTL1, WSCD1, RP1-313L4.4, CTD-3107M8.2,
RP11-241F15.1, RP11-12A20.10, MRC2, MSI2, RP11-72B4.2, MYO5BP1, A3GALT2, LRRC30, RP11-261B23.1, RPL15P21, DDR1, TTYH3, CLEC4D, KDELR1, DPYSL4, RP1-281E18.1, ID4, ELOCP20, RP5-916O11.3, CHAMP1, RP11-339D20.1, CELSR2, SMOC1, SCRIB, DNAJC25-GNG10,
METTL8P1, LMNB1, BRPF1, BCL9, FADS2, NCAN, SOX1, TNRC18, AC007560.1, TIAM2, VPS37B, CRACD, PROX1, OFD1P15Y, FSCN1, HNRNPD, CYP51A1P1, BSPH1, RP11-107P7.6, KHDRBS1, DPYSL5, H1-10, RNF139, BTG1, SRMP1,
SLC29A4P1, FANCG, ILF3, TNC, GTF2IP23, NENFP2, AP000350.6, RP11-285M22.2, FABP7, TSPAN11, RPSAP67, PSRC1, RP11-232D9.1, EIF1AXP1, TMEM202, AP000350.10, FABP9, CUL1P1, LRRC41, RP11-934B9.3, TBXT, COL22A1, SH3BP4, Z83313.1, RPS14P8,
RP11-312J18.5, ACKR3, HS3ST3A1, RASSF10, EXTL3, AC004006.2, PAQR9, NSD2, RP11-454H13.1, RCN1, RPL21P133, DUX4L34, FAM181B, NOD1, PAK2, ZBTB22, CNTFR, IGDCC3, RASA3, PTPRS, GREB1, DBX2, MAPK6P2, COG4, MIDN,
GOLGA2P4, MOXD1, KLHL25, CBX2, AC073135.2, RP11-366M4.2, RPS4XP1, RP11-536C10.10, TBC1D16, AC016691.2, MTA1, RPL29P22, KIFC1, RP4-717I23.2, PLEKHA7, RCC2, RP11-697H10.1, CAPN5, PES1P2, LBHD1, H2AC12, TOX3, CHCHD2, ARVCF, CPXM1,
FITM1, H2AC11, LGR4, AUTS2, TOX, PBK, GPD1, FOXN3P1, HES4, SELENON, TCF12, ASCL3, OR7E24, RBM15B, BOC, HOXC4, VIM, CTB-134H23.2, FAM238B, SS18L2P1, RPL10AP2, RPS4XP19, BRI3P1, RP11-616L12.4, ABL1,
PCGF2, RP11-229A12.2, DNMT1, RPL17-C18orf32, SCAF4, SBK1, PPATP1, FGFR1, VANGL2, HS3ST6, ROBO2, SOX21, NUCLEOLIN, HCFC1, AGPAT5, ARHGEF6, SLC35C1, E2F3, TRIR, KCTD5, LAPTM4B, HIP1, DDX6P1, XPC, HNRNPM,
TMEFF1, RPL32P3, PHLDB3, PCDH8, CLIC3, FZD2, AGRN, ELOVL2, HSPE1P14, SZRD1, EHMT2, DHX9, TAB1, AOC1, RP11-382A20.3, TRRAP, SRSF1, PABPN1, RP11-289I10.2, BHLHE22, GGTLC3, NPIPB8, RPL37A, ARHGEF40, RP4-765C7.2,
H1-4, TLE1, TRIM27, GS1-388B5.4, HNRNPA3, NPM1P9, NCAPGP1, ISCA2P1, ZCCHC14, SIPA1L2, CNOT3, RP11-432F4.2, SH3PXD2B, ATP5PDP2, HNRNPAB, NOP53, FGFBP3, NOC2LP1, SNAPC2, TADA3, HDGF, CHD4, RPL10A, POR, U2AF2

Transcription factor: SP9 (Sp9 transcription factor)
